# positive regulation of transcytosis

Organism: Rattus norvegicus
Source: Gene Ontology annotations
Aspect: biological process
Evidence codes: IMP mutant phenotype; ISO sequence orthology

Any process that activates or increases the frequency, rate or extent of transcytosis.

Genes annotated directly (2):
- Lrp1 (LDL receptor related protein 1): involved in, ISO
- Ptafr (platelet-activating factor receptor): involved in, IMP PMID:9664076

Identifier: GO:1904300
Synonyms: up regulation of transcytosis; up-regulation of transcytosis; upregulation of transcytosis
Parent terms: is a positive regulation of cellular process; is a positive regulation of transport; is a positive regulation of multicellular organismal process; is a regulation of transcytosis
Regulates: positively regulates transcytosis
